Familial cold urticaria
Homo sapiens, Enrichr library DisGeNET

Set type: genes associated with a disease
Resource: https://www.disgenet.org

Genes (14):
CASP1, IL1A, IL1B, IL1RN, IL6, MEFV, MME, NLRC4, NLRP12, NLRP3, PLCG2, TNF, TRPM8, VAMP7
